Organism: Mus musculus
Source: singleCellBase
Tissue: Ear

Markers, PMID 32351546 (1):
- Itgax (integrin alpha X)

Cell type: Dendritic cells, Ear
Papers: Single-Cell Transcriptomes Reveal a Complex Cellular Landscapein the Middle Ear and Differential Capacities for Acute Responseto Infection
